Organism: Homo sapiens
Source: miEAA, GO Annotations indirect mature

microRNAs (34):
hsa-miR-122b-5p, hsa-miR-1324, hsa-miR-16-5p, hsa-miR-17-3p, hsa-miR-181a-5p, hsa-miR-181b-5p, hsa-miR-181c-5p, hsa-miR-181d-5p, hsa-miR-196a-5p, hsa-miR-200b-3p, hsa-miR-200c-3p, hsa-miR-205-5p, hsa-miR-335-5p, hsa-miR-342-3p, hsa-miR-429, hsa-miR-4448, hsa-miR-452-5p, hsa-miR-4676-3p, hsa-miR-483-3p, hsa-miR-484, hsa-miR-5003-5p, hsa-miR-548a-3p, hsa-miR-548ar-3p, hsa-miR-548az-3p, hsa-miR-548e-3p,
hsa-miR-548f-3p, hsa-miR-549a-3p, hsa-miR-5582-3p, hsa-miR-6740-5p, hsa-miR-769-5p, hsa-miR-8485, hsa-miR-892c-3p, hsa-miR-92a-3p, hsa-miR-93-3p

microRNA set: L-aspartate:2-oxoglutarate aminotransferase activity (GO:0004069)
